Organism: Homo sapiens
Source: Harmonizome dataset HMDB Metabolites of Enzymes
Set type: metabolite
Association: protein-metabolite associations by manual literature curation
Measurement: association by literature curation

Genes (34):
MTTP, CPT1A, APOB, LIPC, CETP, CPT1B, LIPA, P4HB, DGAT1, DGAT2, PNLIP, MOGAT2, PNPLA4, LIPG, APOA5, MGLL, PLB1, CPT2, MOGAT3, LPL, PNPLA3, APOE, PNLIPRP2, PNLIPRP1, APOA1,
APOC3, CEL, APOA4, MOGAT1, SLC27A1, CES1, LIPF, CD36, LIPE

Set: TG(22:1(13Z)/22:2(13Z,16Z)/18:3(9Z,12Z,15Z))
Link: http://www.hmdb.ca/metabolites/HMDB51758
